# KIF5A

Organism: Homo sapiens
Source: miEAA, NPInter mature

microRNAs (143):
hsa-miR-101-3p, hsa-miR-103a-2-5p, hsa-miR-107, hsa-miR-1233-3p, hsa-miR-1251-5p, hsa-miR-1265, hsa-miR-1266-5p, hsa-miR-1270, hsa-miR-1271-5p, hsa-miR-129-1-3p, hsa-miR-129-2-3p, hsa-miR-1301-3p, hsa-miR-130a-3p, hsa-miR-132-3p, hsa-miR-1321, hsa-miR-1322, hsa-miR-1324, hsa-miR-136-3p, hsa-miR-138-2-3p, hsa-miR-139-3p, hsa-miR-142-3p, hsa-miR-149-3p, hsa-miR-15a-3p, hsa-miR-15b-3p, hsa-miR-16-1-3p,
hsa-miR-16-2-3p, hsa-miR-181a-3p, hsa-miR-181b-5p, hsa-miR-181c-3p, hsa-miR-181d-5p, hsa-miR-182-3p, hsa-miR-183-3p, hsa-miR-188-3p, hsa-miR-190a-5p, hsa-miR-190b-5p, hsa-miR-191-3p, hsa-miR-1910-5p, hsa-miR-1914-3p, hsa-miR-195-3p, hsa-miR-196a-3p, hsa-miR-199a-3p, hsa-miR-199b-3p, hsa-miR-203a-3p, hsa-miR-204-5p, hsa-miR-21-3p, hsa-miR-210-3p, hsa-miR-211-5p, hsa-miR-2116-3p, hsa-miR-212-3p, hsa-miR-214-3p,
hsa-miR-222-3p, hsa-miR-23a-3p, hsa-miR-23b-3p, hsa-miR-26a-1-3p, hsa-miR-298, hsa-miR-302f, hsa-miR-3074-3p, hsa-miR-31-3p, hsa-miR-3117-3p, hsa-miR-3123, hsa-miR-3126-3p, hsa-miR-3127-5p, hsa-miR-3129-5p, hsa-miR-3133, hsa-miR-3140-3p, hsa-miR-3150a-3p, hsa-miR-3160-3p, hsa-miR-3169, hsa-miR-3171, hsa-miR-3182, hsa-miR-3192-5p, hsa-miR-32-3p, hsa-miR-323a-3p, hsa-miR-329-3p, hsa-miR-346,
hsa-miR-34c-3p, hsa-miR-362-3p, hsa-miR-374a-3p, hsa-miR-374b-3p, hsa-miR-379-3p, hsa-miR-411-3p, hsa-miR-424-3p, hsa-miR-4251, hsa-miR-4262, hsa-miR-4276, hsa-miR-4279, hsa-miR-4282, hsa-miR-4287, hsa-miR-4302, hsa-miR-4311, hsa-miR-4329, hsa-miR-433-3p, hsa-miR-452-3p, hsa-miR-488-3p, hsa-miR-491-3p, hsa-miR-493-3p, hsa-miR-494-3p, hsa-miR-497-3p, hsa-miR-499a-3p, hsa-miR-503-5p,
hsa-miR-504-5p, hsa-miR-513c-5p, hsa-miR-514a-3p, hsa-miR-514b-3p, hsa-miR-518a-3p, hsa-miR-524-3p, hsa-miR-525-3p, hsa-miR-526b-3p, hsa-miR-527, hsa-miR-543, hsa-miR-548b-3p, hsa-miR-548d-3p, hsa-miR-548m, hsa-miR-559, hsa-miR-561-3p, hsa-miR-576-3p, hsa-miR-580-3p, hsa-miR-583, hsa-miR-590-3p, hsa-miR-592, hsa-miR-606, hsa-miR-616-3p, hsa-miR-623, hsa-miR-638, hsa-miR-641,
hsa-miR-642a-5p, hsa-miR-646, hsa-miR-649, hsa-miR-654-3p, hsa-miR-6838-5p, hsa-miR-760, hsa-miR-761, hsa-miR-765, hsa-miR-769-3p, hsa-miR-890, hsa-miR-891b, hsa-miR-921, hsa-miR-922, hsa-miR-92a-2-5p, hsa-miR-936, hsa-miR-938, hsa-miR-939-5p, hsa-miR-96-3p
